regulation of nucleotide-excision repair (GO:2000819)
Homo sapiens, miEAA, GO Annotations indirect mature

microRNAs (588):
hsa-let-7a-2-3p, hsa-let-7a-3p, hsa-let-7a-5p, hsa-let-7b-3p, hsa-let-7b-5p, hsa-let-7c-5p, hsa-let-7e-5p, hsa-let-7f-1-3p, hsa-let-7f-2-3p, hsa-let-7f-5p, hsa-let-7g-3p, hsa-let-7i-3p, hsa-miR-1-3p, hsa-miR-100-5p, hsa-miR-101-3p, hsa-miR-103a-3p, hsa-miR-106a-3p, hsa-miR-106b-3p, hsa-miR-106b-5p, hsa-miR-107, hsa-miR-10b-5p, hsa-miR-1180-5p, hsa-miR-1182, hsa-miR-1184, hsa-miR-1185-1-3p,
hsa-miR-1185-2-3p, hsa-miR-1200, hsa-miR-1205, hsa-miR-122-5p, hsa-miR-1226-3p, hsa-miR-1226-5p, hsa-miR-1229-3p, hsa-miR-1237-5p, hsa-miR-124-3p, hsa-miR-1249-5p, hsa-miR-1251-3p, hsa-miR-1252-5p, hsa-miR-1255a, hsa-miR-1255b-5p, hsa-miR-1256, hsa-miR-125b-5p, hsa-miR-126-5p, hsa-miR-1260a, hsa-miR-1260b, hsa-miR-1266-5p, hsa-miR-127-5p, hsa-miR-1273h-5p, hsa-miR-1275, hsa-miR-128-3p, hsa-miR-1287-5p,
hsa-miR-129-5p, hsa-miR-1290, hsa-miR-1293, hsa-miR-1294, hsa-miR-1295a, hsa-miR-1296-5p, hsa-miR-1303, hsa-miR-1307-3p, hsa-miR-132-3p, hsa-miR-135b-3p, hsa-miR-138-2-3p, hsa-miR-139-5p, hsa-miR-142-3p, hsa-miR-143-3p, hsa-miR-143-5p, hsa-miR-144-3p, hsa-miR-145-5p, hsa-miR-146a-5p, hsa-miR-146b-5p, hsa-miR-151a-5p, hsa-miR-151b, hsa-miR-153-3p, hsa-miR-155-5p, hsa-miR-15a-5p, hsa-miR-15b-5p,
hsa-miR-16-5p, hsa-miR-17-3p, hsa-miR-181a-2-3p, hsa-miR-181a-5p, hsa-miR-181b-5p, hsa-miR-181c-5p, hsa-miR-181d-5p, hsa-miR-182-5p, hsa-miR-1827, hsa-miR-185-5p, hsa-miR-186-5p, hsa-miR-188-3p, hsa-miR-18a-3p, hsa-miR-18a-5p, hsa-miR-1908-5p, hsa-miR-1909-3p, hsa-miR-191-3p, hsa-miR-1910-3p, hsa-miR-192-3p, hsa-miR-192-5p, hsa-miR-193b-3p, hsa-miR-194-5p, hsa-miR-195-5p, hsa-miR-196a-3p, hsa-miR-196a-5p,
hsa-miR-199a-3p, hsa-miR-199a-5p, hsa-miR-19a-3p, hsa-miR-19a-5p, hsa-miR-19b-1-5p, hsa-miR-19b-2-5p, hsa-miR-19b-3p, hsa-miR-200c-3p, hsa-miR-203a-3p, hsa-miR-203a-5p, hsa-miR-204-5p, hsa-miR-205-3p, hsa-miR-206, hsa-miR-21-5p, hsa-miR-210-3p, hsa-miR-211-5p, hsa-miR-2114-3p, hsa-miR-212-3p, hsa-miR-214-5p, hsa-miR-215-3p, hsa-miR-215-5p, hsa-miR-216a-3p, hsa-miR-216a-5p, hsa-miR-218-5p, hsa-miR-221-3p,
hsa-miR-222-3p, hsa-miR-222-5p, hsa-miR-223-3p, hsa-miR-23b-3p, hsa-miR-24-3p, hsa-miR-2467-3p, hsa-miR-2467-5p, hsa-miR-25-3p, hsa-miR-2681-5p, hsa-miR-26a-5p, hsa-miR-26b-5p, hsa-miR-27b-3p, hsa-miR-296-3p, hsa-miR-29a-3p, hsa-miR-29a-5p, hsa-miR-29b-3p, hsa-miR-300, hsa-miR-302c-5p, hsa-miR-30a-5p, hsa-miR-30b-3p, hsa-miR-30b-5p, hsa-miR-30c-5p, hsa-miR-30d-5p, hsa-miR-30e-5p, hsa-miR-31-5p,
hsa-miR-3125, hsa-miR-3126-3p, hsa-miR-3128, hsa-miR-3129-3p, hsa-miR-3130-3p, hsa-miR-3131, hsa-miR-3135b, hsa-miR-3140-5p, hsa-miR-3143, hsa-miR-3144-5p, hsa-miR-3149, hsa-miR-3150b-3p, hsa-miR-3156-3p, hsa-miR-3158-3p, hsa-miR-3158-5p, hsa-miR-3160-3p, hsa-miR-3173-3p, hsa-miR-3175, hsa-miR-3176, hsa-miR-3177-5p, hsa-miR-3179, hsa-miR-3180, hsa-miR-3180-3p, hsa-miR-3182, hsa-miR-3183,
hsa-miR-3185, hsa-miR-3188, hsa-miR-3190-3p, hsa-miR-3191-3p, hsa-miR-3192-5p, hsa-miR-3196, hsa-miR-3197, hsa-miR-32-5p, hsa-miR-3202, hsa-miR-320a-3p, hsa-miR-320b, hsa-miR-320c, hsa-miR-320d, hsa-miR-324-3p, hsa-miR-324-5p, hsa-miR-326, hsa-miR-328-3p, hsa-miR-328-5p, hsa-miR-329-5p, hsa-miR-331-3p, hsa-miR-335-5p, hsa-miR-33a-5p, hsa-miR-33b-5p, hsa-miR-342-5p, hsa-miR-34a-5p,
hsa-miR-34b-3p, hsa-miR-3529-3p, hsa-miR-3611, hsa-miR-3612, hsa-miR-3613-3p, hsa-miR-3613-5p, hsa-miR-3614-5p, hsa-miR-3615, hsa-miR-3616-3p, hsa-miR-3618, hsa-miR-363-3p, hsa-miR-363-5p, hsa-miR-3652, hsa-miR-3664-3p, hsa-miR-3664-5p, hsa-miR-367-3p, hsa-miR-3671, hsa-miR-3672, hsa-miR-3680-3p, hsa-miR-3681-3p, hsa-miR-3686, hsa-miR-3688-5p, hsa-miR-3689a-3p, hsa-miR-3689b-3p, hsa-miR-3689c,
hsa-miR-3692-5p, hsa-miR-373-3p, hsa-miR-374a-5p, hsa-miR-376a-2-5p, hsa-miR-376a-5p, hsa-miR-377-3p, hsa-miR-377-5p, hsa-miR-378a-3p, hsa-miR-381-3p, hsa-miR-382-3p, hsa-miR-3910, hsa-miR-3912-3p, hsa-miR-3916, hsa-miR-3920, hsa-miR-3927-3p, hsa-miR-3928-5p, hsa-miR-3944-5p, hsa-miR-3973, hsa-miR-3975, hsa-miR-3976, hsa-miR-409-3p, hsa-miR-412-3p, hsa-miR-423-3p, hsa-miR-424-3p, hsa-miR-425-5p,
hsa-miR-4257, hsa-miR-4260, hsa-miR-4271, hsa-miR-4277, hsa-miR-4280, hsa-miR-4282, hsa-miR-4289, hsa-miR-4301, hsa-miR-4303, hsa-miR-4306, hsa-miR-4316, hsa-miR-432-3p, hsa-miR-4324, hsa-miR-4327, hsa-miR-4328, hsa-miR-4329, hsa-miR-4429, hsa-miR-4430, hsa-miR-4436b-3p, hsa-miR-4446-3p, hsa-miR-4446-5p, hsa-miR-4447, hsa-miR-4451, hsa-miR-4464, hsa-miR-4467,
hsa-miR-4472, hsa-miR-4474-3p, hsa-miR-4476, hsa-miR-4477a, hsa-miR-448, hsa-miR-4483, hsa-miR-4487, hsa-miR-4488, hsa-miR-4490, hsa-miR-4499, hsa-miR-4501, hsa-miR-450a-2-3p, hsa-miR-450b-5p, hsa-miR-4510, hsa-miR-4518, hsa-miR-4520-5p, hsa-miR-4525, hsa-miR-4528, hsa-miR-4533, hsa-miR-455-3p, hsa-miR-4632-5p, hsa-miR-4639-3p, hsa-miR-4642, hsa-miR-4644, hsa-miR-4649-3p,
hsa-miR-4652-3p, hsa-miR-4652-5p, hsa-miR-4656, hsa-miR-4659a-3p, hsa-miR-4659b-3p, hsa-miR-4663, hsa-miR-4665-5p, hsa-miR-4666a-3p, hsa-miR-4667-3p, hsa-miR-4675, hsa-miR-4684-3p, hsa-miR-4684-5p, hsa-miR-4691-5p, hsa-miR-4695-3p, hsa-miR-4695-5p, hsa-miR-4697-5p, hsa-miR-4698, hsa-miR-4699-5p, hsa-miR-4705, hsa-miR-4708-3p, hsa-miR-4719, hsa-miR-4720-5p, hsa-miR-4721, hsa-miR-4723-3p, hsa-miR-4723-5p,
hsa-miR-4725-3p, hsa-miR-4741, hsa-miR-4743-3p, hsa-miR-4747-5p, hsa-miR-4748, hsa-miR-4750-3p, hsa-miR-4755-5p, hsa-miR-4756-3p, hsa-miR-4761-3p, hsa-miR-4768-3p, hsa-miR-4768-5p, hsa-miR-4770, hsa-miR-4774-5p, hsa-miR-4779, hsa-miR-4784, hsa-miR-4789-5p, hsa-miR-4793-3p, hsa-miR-4797-5p, hsa-miR-4799-3p, hsa-miR-483-5p, hsa-miR-484, hsa-miR-485-3p, hsa-miR-485-5p, hsa-miR-486-3p, hsa-miR-488-3p,
hsa-miR-490-3p, hsa-miR-493-3p, hsa-miR-493-5p, hsa-miR-5006-3p, hsa-miR-500b-3p, hsa-miR-5010-5p, hsa-miR-503-3p, hsa-miR-504-3p, hsa-miR-506-3p, hsa-miR-507, hsa-miR-5088-3p, hsa-miR-511-5p, hsa-miR-516a-3p, hsa-miR-516b-3p, hsa-miR-5193, hsa-miR-5195-3p, hsa-miR-5196-5p, hsa-miR-520f-5p, hsa-miR-520g-3p, hsa-miR-520h, hsa-miR-524-3p, hsa-miR-525-3p, hsa-miR-539-3p, hsa-miR-543, hsa-miR-544a,
hsa-miR-544b, hsa-miR-545-5p, hsa-miR-548aa, hsa-miR-548ac, hsa-miR-548ae-3p, hsa-miR-548ah-3p, hsa-miR-548aj-3p, hsa-miR-548am-3p, hsa-miR-548an, hsa-miR-548ap-3p, hsa-miR-548aq-3p, hsa-miR-548bb-3p, hsa-miR-548d-3p, hsa-miR-548h-3p, hsa-miR-548j-3p, hsa-miR-548l, hsa-miR-548n, hsa-miR-548t-3p, hsa-miR-548x-3p, hsa-miR-548z, hsa-miR-552-5p, hsa-miR-557, hsa-miR-5571-5p, hsa-miR-5572, hsa-miR-558,
hsa-miR-5582-5p, hsa-miR-5583-5p, hsa-miR-5584-3p, hsa-miR-5588-5p, hsa-miR-561-5p, hsa-miR-562, hsa-miR-5681a, hsa-miR-5682, hsa-miR-5692a, hsa-miR-5693, hsa-miR-5698, hsa-miR-570-3p, hsa-miR-5702, hsa-miR-576-3p, hsa-miR-576-5p, hsa-miR-578, hsa-miR-583, hsa-miR-585-5p, hsa-miR-589-5p, hsa-miR-602, hsa-miR-605-3p, hsa-miR-605-5p, hsa-miR-607, hsa-miR-6071, hsa-miR-6077,
hsa-miR-6086, hsa-miR-6088, hsa-miR-609, hsa-miR-611, hsa-miR-6127, hsa-miR-6128, hsa-miR-6129, hsa-miR-613, hsa-miR-6130, hsa-miR-6133, hsa-miR-6134, hsa-miR-615-3p, hsa-miR-619-3p, hsa-miR-623, hsa-miR-624-3p, hsa-miR-626, hsa-miR-628-5p, hsa-miR-642b-5p, hsa-miR-643, hsa-miR-644a, hsa-miR-6499-3p, hsa-miR-650, hsa-miR-6500-3p, hsa-miR-6507-3p, hsa-miR-6510-3p,
hsa-miR-6511a-5p, hsa-miR-6512-5p, hsa-miR-6516-5p, hsa-miR-656-3p, hsa-miR-663a, hsa-miR-664a-3p, hsa-miR-665, hsa-miR-670-5p, hsa-miR-671-5p, hsa-miR-6721-5p, hsa-miR-6722-3p, hsa-miR-6728-3p, hsa-miR-6730-5p, hsa-miR-6731-5p, hsa-miR-6734-3p, hsa-miR-6735-5p, hsa-miR-6736-3p, hsa-miR-6738-3p, hsa-miR-6745, hsa-miR-6748-3p, hsa-miR-6748-5p, hsa-miR-6749-3p, hsa-miR-6751-5p, hsa-miR-6752-3p, hsa-miR-6756-5p,
hsa-miR-6758-5p, hsa-miR-6760-5p, hsa-miR-6765-5p, hsa-miR-6766-5p, hsa-miR-6769a-5p, hsa-miR-6769b-3p, hsa-miR-6769b-5p, hsa-miR-6770-3p, hsa-miR-6772-5p, hsa-miR-6773-3p, hsa-miR-6777-5p, hsa-miR-6779-5p, hsa-miR-6780a-5p, hsa-miR-6780b-5p, hsa-miR-6783-5p, hsa-miR-6787-3p, hsa-miR-6787-5p, hsa-miR-6792-3p, hsa-miR-6794-3p, hsa-miR-6795-3p, hsa-miR-6795-5p, hsa-miR-6797-5p, hsa-miR-6803-5p, hsa-miR-6806-3p, hsa-miR-6807-5p,
hsa-miR-6808-5p, hsa-miR-6810-5p, hsa-miR-6814-3p, hsa-miR-6816-5p, hsa-miR-6817-3p, hsa-miR-6823-3p, hsa-miR-6823-5p, hsa-miR-6828-5p, hsa-miR-6830-3p, hsa-miR-6830-5p, hsa-miR-6831-5p, hsa-miR-6833-3p, hsa-miR-6840-3p, hsa-miR-6846-5p, hsa-miR-6848-5p, hsa-miR-6856-5p, hsa-miR-6859-5p, hsa-miR-6861-5p, hsa-miR-6864-3p, hsa-miR-6867-5p, hsa-miR-6868-5p, hsa-miR-6870-3p, hsa-miR-6870-5p, hsa-miR-6872-3p, hsa-miR-6872-5p,
hsa-miR-6873-3p, hsa-miR-6873-5p, hsa-miR-6875-3p, hsa-miR-6876-3p, hsa-miR-6876-5p, hsa-miR-6878-5p, hsa-miR-6879-3p, hsa-miR-6879-5p, hsa-miR-6884-5p, hsa-miR-6885-5p, hsa-miR-6887-3p, hsa-miR-6887-5p, hsa-miR-6888-5p, hsa-miR-6889-5p, hsa-miR-6890-3p, hsa-miR-6891-5p, hsa-miR-6893-5p, hsa-miR-7-1-3p, hsa-miR-7-2-3p, hsa-miR-7-5p, hsa-miR-7106-5p, hsa-miR-7109-3p, hsa-miR-7109-5p, hsa-miR-7110-3p, hsa-miR-7111-3p,
hsa-miR-7111-5p, hsa-miR-7113-5p, hsa-miR-7114-3p, hsa-miR-7153-5p, hsa-miR-7160-5p, hsa-miR-7162-3p, hsa-miR-7162-5p, hsa-miR-744-5p, hsa-miR-765, hsa-miR-7843-5p, hsa-miR-7844-5p, hsa-miR-7851-3p, hsa-miR-7854-3p, hsa-miR-802, hsa-miR-8063, hsa-miR-8065, hsa-miR-8066, hsa-miR-8077, hsa-miR-8085, hsa-miR-873-3p, hsa-miR-873-5p, hsa-miR-876-3p, hsa-miR-877-3p, hsa-miR-885-3p, hsa-miR-891a-3p,
hsa-miR-92a-2-5p, hsa-miR-92a-3p, hsa-miR-92b-3p, hsa-miR-92b-5p, hsa-miR-93-3p, hsa-miR-93-5p, hsa-miR-937-5p, hsa-miR-940, hsa-miR-942-5p, hsa-miR-9500, hsa-miR-98-3p, hsa-miR-98-5p, hsa-miR-99a-5p
